Relations of Homo sapiens RGR in MSigDB transcription factor motif sets, through Pathway Commons

RGR has its expression controlled by CEBPA; CEBPB; HLF; PITX2; REPIN1; UBP1.